Megalops atlanticus: curated Gene Ontology annotations
Source: UniProt-GOA
Evidence codes: ISS sequence or structural similarity

cytochrome-c oxidase activity (molecular function, GO:0004129)
- mt-co1 (Cytochrome c oxidase subunit 1): enables, ISS
- mt-co2 (Cytochrome c oxidase subunit 2): enables, ISS

mitochondrial inner membrane (cellular component, GO:0005743)
- mt-co1: located in, ISS
- mt-cyb (Cytochrome b): located in, ISS
- mt-co2: located in, ISS

respiratory chain complex IV (cellular component, GO:0045277)
- mt-co1: part of, ISS
- mt-co2: part of, ISS
